Set: KEX1
Organism: Saccharomyces cerevisiae
Source: YeastEnrichr library PPI Hubs BioGRID 2018
Set type: interaction partners of the named gene

Genes (52):
- YMD8 (Ymd8p)
- VPS45 (Vps45p)
- SFT2 (Sft2p)
- CHS7 (Chs7p)
- VMA7 (H(+)-transporting V1 sector ATPase subunit F)
- BFR1 (Bfr1p)
- HXT1 (hexose transporter HXT1)
- SNX3 (Snx3p)
- KEX2 (kexin KEX2)
- DUR3 (Dur3p)
- DNF1 (aminophospholipid-translocating P4-type ATPase DNF1)
- AUR1 (inositol phosphorylceramide synthase)
- SEC7 (Arf family guanine nucleotide exchange factor SEC7)
- PSG1 (Psg1p)
- FLC1 (flavin adenine dinucleotide transporter)
- FLC2 (flavin adenine dinucleotide transporter FLC2)
- HXT2 (hexose transporter HXT2)
- RBD2 (putative rhomboid protease RBD2)
- BSC6 (Bsc6p)
- FTH1 (Fth1p)
- ITR1 (myo-inositol transporter ITR1)
- DRS2 (aminophospholipid-translocating P4-type ATPase DRS2)
- ISA2 (Isa2p)
- DPP1 (bifunctional diacylglycerol diphosphate phosphatase/phosphatidate phosphatase)
- CHS3 (chitin synthase CHS3)
- MUP1 (Mup1p)
- GEF1 (Gef1p)
- PIN2 (Pin2p)
- SMI1 (Smi1p)
- TVP15 (Tvp15p)
- INA1 (Ina1p)
- PEP1 (type I sorting receptor)
- ARF1 (Arf family GTPase ARF1)
- KEX1 (serine-type carboxypeptidase)
- PLM2 (Plm2p)
- HNM1 (Hnm1p)
- OPY2 (Opy2p)
- CHS5 (Chs5p)
- TVP38 (Tvp38p)
- COG6 (Golgi transport complex subunit COG6)
- ISW1 (chromatin-remodeling ATPase ISW1)
- SEC27 (coatomer subunit beta')
- RET2 (coatomer subunit delta)
- PEP8 (retromer subunit PEP8)
- NIP100 (Nip100p)
- CDC50 (aminophospholipid translocase regulatory protein CDC50)
- FTR1 (high-affinity iron permease FTR1)
- SHO1 (osmosensor SHO1)
- DOP1 (Dop1p)
- PUF4 (Puf4p)
- PBP4 (Pbp4p)
- AKR1 (palmitoyltransferase AKR1)
